# corrinoid adenosyltransferase activity

Organism: Rattus norvegicus
Source: Gene Ontology annotations
Aspect: molecular function
Evidence codes: IEA electronic annotation; ISO sequence orthology

Catalysis of the reaction: 2 ATP + 2 corrinoid + reduced [electron-transfer flavoprotein] = 2 adenosylcorrinoid + 3 H+ + oxidized [electron-transfer flavoprotein] + 2 triphosphate. The corrinoid can be cob(II)yrinate a,c diamide, cob(II)inamide or cob(II)alamin.

Genes annotated directly (1):
- Mmab (metabolism of cobalamin associated B): enables, IEA; ISO

Identifier: GO:0008817
Parent terms: is a transferase activity, transferring alkyl or aryl (other than methyl) groups
